Gene list: regulation of fc receptor mediated stimulatory signaling pathway
Species: Homo sapiens
Database: Harmonizome dataset GO Biological Process Annotations
Description: Any process that modulates the rate, frequency or extent of the Fc receptor mediated stimulatory signaling pathway. The Fc receptor mediated stimulatory signaling pathway is a series of molecular signals generated as a consequence of a the binding of the Fc portion of an immunoglobulin by an Fc receptor capable of activating or perpetuating an immune response. The Fc portion of an immunoglobulin is its C-terminal constant region. (Gene Ontology, GO_0060368)
Link: http://amigo.geneontology.org/amigo/term/GO:0060368
Set type: biological process
Association: gene-biological process associations from curated gene annotations
Measurement: association by literature curation

Genes (5):
PLSCR1 LYN RABGEF1 CD226 CSK
